Organism: Homo sapiens
Source: Rat Genome Database Pathway Ontology annotations
Evidence codes: IEA electronic annotation

Genes annotated directly: IEA from KEGG (71):
AKT1, AKT2, AKT3, ARAF, BAD, BRAF, CCND1, CDH1, CDK4, CDK6, CDKN1A, CDKN2A, E2F1, E2F2, E2F3, EGF, EGFR, FGF1, FGF10, FGF11, FGF12, FGF13, FGF14, FGF16, FGF17,
FGF18, FGF19, FGF2, FGF20, FGF21, FGF22, FGF23, FGF3, FGF4, FGF5, FGF6, FGF7, FGF8, FGF9, FGFR1, HGF, HRAS, IGF1, IGF1R, KRAS, MAP2K1, MAP2K2, MAPK1, MAPK3, MDM2,
MET, MITF, NRAS, PDGFA, PDGFB, PDGFC, PDGFD, PDGFRA, PDGFRB, PIK3CA, PIK3CB, PIK3CD, PIK3CG, PIK3R1, PIK3R2, PIK3R3, PIK3R5, PTEN, RAF1, RB1, TP53

Pathway: melanoma pathway
Melanoma is a form of skin cancer which, despite being less common than other forms of skin malignancies, can be dangerous if not detected earlier, and accounts for the highest percentage of skin cancer related deaths. Oncogenic Nras and other mutations in downstream pathways appear to be associated with it.
Identifier: PW:0001021
Synonyms: malignant melanoma pathway; nevocarcinoma pathway
Parent terms: is a skin cancer pathway
